Organism: Homo sapiens
Source: Harmonizome
Sets of proteins targeted by drugs by manual literature curation

## 2-(2-PHENYL-3-PYRIDIN-2-YL-4,5,6,7-TETRAHYDRO-2H-ISOPHOSPHINDOL-1-YL)PYRIDINE
Genes: GSR

## 4-[4-(2,5-DIOXO-PYRROLIDIN-1-YL)-PHENYLAMINO]-4-HYDROXY-BUTYRIC ACID
A pyrrolidinone that has formula C14H16N2O5. (Chemical Entities of Biological Interest Ontology, CHEBI_44860)
Genes: MYH7, MYL12A, MYL6B

## N-[(1S)-1-(AMINOCARBONYL)-4-(ETHANIMIDOYLAMINO)BUTYL]BENZAMIDE
Genes: PADI4

## 5-CHLORO-N-((1R,2S)-2-(4-(2-OXOPYRIDIN-1(2H)-YL)BENZAMIDO) CYCLOPENTYL)THIOPHENE-2-CARBOXAMIDE
Genes: F10

## 5-chloro-N-{4-[(1R)-1,2-dihydroxyethyl]phenyl}-1H-indole-2-carboxamide
Genes: PYGL

## C-(1-Hydrogyl-Beta-D-Glucopyranosyl) Formamide
Genes: PYGM

## 7n-Methyl-8-Hydroguanosine-5'-Diphosphate
Genes: DCPS, EIF4E

## (4Z)-6-bromo-4-({[4-(pyrrolidin-1-ylmethyl)phenyl]amino}methylidene)isoquinoline-1,3(2H,4H)-dione
Genes: IGF1R

## 2,3-diphenyl-1H-indole-7-carboxylic acid
Genes: PIM1

## (2S)-2-amino-5-oxo-5-[(4-phenylmethoxyphenyl)amino]pentanoic acid
Genes: LTA4H

## 3-AMINO-3-BENZYL-9-CARBOXAMIDE[4.3.0]BICYCLO-1,6-DIAZANONAN-2-ONE
Genes: F2

## L-Myo-Inositol-1-Phosphate
Genes: IMPA1

## (11E)-OCTADEC-11-ENOIC ACID
The trans- isomer of vaccenic acid. (Chemical Entities of Biological Interest Ontology, CHEBI_28727)
Genes: PPARD

## [PHENYLALANINYL-PROLINYL]-[2-(PYRIDIN-4-YLAMINO)-ETHYL]-AMINE
Genes: F2

## (1S)-MENTHYL HEXYL PHOSPHONATE GROUP
Genes: BCHE

## Biliverdine Ix Alpha
Genes: BLVRB, HMOX1, MB

## 1-{(1R,2S)-2-HYDROXY-1-[2-(2-NAPHTHYLOXY)ETHYL]PROPYL}-1H-IMIDAZONE-4-CARBOXAMIDE
Genes: ADA

## (5S)-2-{[(1S)-1-(4-fluorophenyl)ethyl]amino}-5-(1-hydroxy-1-methylethyl)-5-methyl-1,3-thiazol-4(5H)-one
Genes: HSD11B1

## 2-({5-CHLORO-2-[(2-METHOXY-4-MORPHOLIN-4-YLPHENYL)AMINO]PYRIMIDIN-4-YL}AMINO)-N-METHYLBENZAMIDE
Genes: PTK2

## 6-(5-BROMO-2-HYDROXYPHENYL)-2-OXO-4-PHENYL-1,2-DIHYDROPYRIDINE-3-CARBONITRILE
Genes: PIM1

## 3-(3,5-Dibromo-4-Hydroxy-Benzoyl)-2-Ethyl-Benzofuran-6-Sulfonic Acid (4-Sulfamoyl-Phenyl)-Amide
Genes: PTPN1

## {[2-(1h-1,2,3-Benzotriazol-1-Yl)-2-(3,4-Difluorophenyl)Propane-1,3-Diyl]Bis[4,1-Phenylene(Difluoromethylene)]}Bis(Phosphonic Acid)
Genes: PTPN1

## N-[amino(imino)methyl]-2-(2,5-diphenyl-1H-pyrrol-1-yl)acetamide
Genes: BACE1

## (4-{(2S)-2-[(tert-butoxycarbonyl)amino]-3-methoxy-3-oxopropyl}phenyl)methaneseleninic acid
Genes: PTPN1

## N-ETHYL-N-ISOPROPYL-3-METHYL-5-{[(2S)-2-(PYRIDIN-4-YLAMINO)PROPYL]OXY}BENZAMIDE
Genes: F2

## 4-{[5-(CYCLOHEXYLOXY)[1,2,4]TRIAZOLO[1,5-A]PYRIMIDIN-7-YL]AMINO}BENZENESULFONAMIDE
Genes: CCNA2

## N~3~-(3-PYRIDIN-3-YLBENZYL)PYRIDINE-2,3-DIAMINE
Genes: BACE1

## Sri-9439
Genes: DHFR

## 5-[3-(BENZYLAMINO)PHENYL]-4-BROMO-3-(CARBOXYMETHOXY)THIOPHENE-2-CARBOXYLIC ACID
Genes: PTPN1

## (1S)-2-oxo-1-phenyl-2-[(1,3,4-trioxo-1,2,3,4-tetrahydroisoquinolin-5-yl)amino]ethyl acetate
Genes: CASP3


Collection: DrugBank Drug Targets
